Organism: Mus musculus
Source: miEAA, miRTarBase mature

microRNAs (2):
- mmu-miR-1929-5p
- mmu-miR-208a-5p

microRNA set: 4930563D23Rik
